Organism: Mus musculus
Source: Enrichr library MGI Mammalian Phenotype Level 4 2024
Set type: genes associated with a phenotype
Resource: http://www.informatics.jax.org/

Genes (22):
Gata1 Mfap2 Fas Trex1 Grk6 Sesn1 C9orf72 Pkn1 Lcn2 Ptpn2 Bmf Tet2 Bsg Mims2 Klf13 Crh Il2 Was Bcl2l11 Esrra Procr Usp21

Gene list: Increased Splenocyte Number MP:0009338
